CPG-oligonucleotide
Homo sapiens, Harmonizome dataset CTD Gene-Chemical Interactions

Link: http://ctdbase.org/detail.go?type=chem&acc=C408982
Set type: chemical
Association: gene-chemical associations by manual literature curation
Measurement: association by literature curation

Genes (19):
AIFM1, BCL2L1, CASP3, CCND2, CCND3, CDK6, HSPA1B, IL10, IL6, MAPK1, MAPK3, MAPK8, MAPK9, PTGS2, RAD51, RB1, SIRT1, TLR9, TNF
